# autosomal recessive intellectual developmental disorder 68

Organism: Xenopus laevis
Source: Alliance of Genome Resources disease annotations
Evidence codes: IEA electronic annotation

An autosomal recessive intellectual developmental disorder that has material basis in homozygous mutation in the TRMT1 gene on chromosome 19p13.

Associated genes (2):
- trmt1.L (tRNA methyltransferase 1 L homeolog): implicated via orthology, IEA based on TRMT1 (Hsa)
- trmt1.S (tRNA methyltransferase 1 S homeolog): implicated via orthology, IEA based on TRMT1 (Hsa)

Identifier: DOID:0081229
Synonyms: mental retardation, autosomal recessive 68; MRT68; TRMT1-related condition
Parent terms: is a autosomal recessive intellectual developmental disorder
